negative regulation of oocyte maturation (GO:1900194)
Caenorhabditis elegans, WormEnrichr library GO Biological Process AutoRIF

Set type: genes linked to the term through PubMed papers that mention both

Genes (15):
- cdk-1 (Cyclin-dependent kinase 1)
- inx-22 (Innexin)
- egg-4 (Inactive protein-tyrosine phosphatase egg-4)
- glp-1 (glp-1/Notch intracellular domain)
- inx-14 (Innexin-14)
- mbk-2 (Dual specificity tyrosine-phosphorylation-regulated kinase mbk-2)
- inx-8 (Innexin-8)
- sacy-1 (RNA helicase)
- inx-9 (Innexin)
- fem-3 (Sex-determination protein fem-3)
- twk-1 (Potassium channel domain-containing protein)
- inx-21 (Innexin)
- egg-5 (Inactive protein-tyrosine phosphatase egg-5)
- spr-1 (REST corepressor spr-1)
- mpk-1 (Mitogen-activated protein kinase mpk-1)
